Arachidonoyl Cyclopropylamide
Homo sapiens, Probes & Drugs

Targets (9):
- HPGD (15-hydroxyprostaglandin dehydrogenase): biochemical pActivity 4.45
- CNR1 (cannabinoid receptor 1): agonist; biochemical pActivity 8.57
- MEN1 (menin 1): biochemical pActivity 4.4
- ALDH1A1 (aldehyde dehydrogenase 1 family member A1): biochemical pActivity 4.4
- RORC (RAR related orphan receptor C): biochemical pActivity 4.45
- CNR2 (cannabinoid receptor 2): biochemical pActivity 6.48
- KMT2A (lysine methyltransferase 2A): biochemical pActivity 4.4
- GPR18 (G protein-coupled receptor 18): agonist; biochemical pActivity 4.87
- MAPT (microtubule associated protein tau): biochemical pActivity 4.4
